Gene list: Tremor, Semirhythmic
Species: Homo sapiens
Database: Enrichr library DisGeNET
Set type: genes associated with a disease
Resource: https://www.disgenet.org

Genes (9):
ACHE, ADORA2A, ADRB2, ATP7A, CHRM4, CYP2D6, HTR1A, SCN8A, TRH
